# Jun (Jun proto-oncogene, AP-1 transcription factor subunit)

Organism: Mus musculus
Source: RegNetwork

Targets (1228):
mmu-miR-3109-5p Kcnn2 Gm19461 Rnf44 Uncx Atg16l2 mmu-miR-29b-1-5p Maff Myt1l Haus5 mmu-miR-22-3p Vit Ccdc124 mmu-miR-467b-3p Snord68 mmu-miR-466m-5p Mir6356 mmu-miR-3095-5p Rpp14 Pde4a Scarf1 Mir1896 Relb Camta1 Per2
mmu-miR-5625-5p Nacc1 Psmc2 Rab5b Ubn1 Lrrfip2 Lin54 Pax6 Or8b43 Trap1 Gja5 mmu-miR-132-5p Pwwp2b 1500004A13Rik Naxe Eml2 Baz2a Chst4 Wdr13 mmu-miR-10b-3p Mmp9 Hoxa9 Dqx1 Apoa1 Mir802
Mir6361 Ccnd2 Cyp11b2 Gnl1 Tmem33 Slc38a3 Gan Mir153 Plp2 Habp4 Ar Zc3h12a mmu-miR-692 Mir6360 Trpv1 Snord37 Map7d1 Kdm5b Mir343 mmu-miR-1929-5p Ptpru Mir669n Fosl1 Lonrf1 Mfng
Aimp2 mmu-miR-3094-3p Gadd45b Slc25a33 Il12a Uso1 Ctps2 Eif3j1 Olr1 1700123M08Rik mmu-miR-218-2-3p Plpbp Pim2 Nup214 Sdcbp2 Tspyl4 Txnl1 Chst8 2310033P09Rik mmu-miR-615-3p Mir6363 Crabp2 mmu-miR-1199-3p Prok2 Krtap15-1
mmu-miR-693-3p Strn3 Wfdc3 Tcf3 Dysf Ralgapa1 Tgm1 Acp5 Slc16a8 Slc14a2 Tnfaip1 Hspa12a mmu-miR-5624-5p Pak6 Mfsd11 mmu-miR-467a-3p Nemf Pak3 Irf6 Ca4 Ttr Ccl3 Sncg mmu-miR-150-5p 1810018F18Rik
Katnb1 Fgfr1 mmu-miR-668-5p Dusp2 Fermt3 Tbc1d8 Xirp1 Ccdc47 Or8g23 mmu-miR-5619-5p Anapc10 mmu-miR-5615-3p mmu-miR-873a-5p Best2 Smarcb1 Cldn6 Mir22 Lepr Gm9767 Sdc1 Phxr4 Spmip5 Mir28c mmu-miR-5624-3p Kcnmb2
mmu-miR-139-5p mmu-miR-465a-3p Th Ddx52 Napa Ppp2r1b Tcf4 mmu-miR-29a-3p Moap1 Lsp1 Eya1 Mir3967 mmu-miR-196a-5p Nppc mmu-miR-465a-5p mmu-miR-486-3p Tmem223 Il7r Arsg Trp53-ps Amotl2 mmu-miR-203-3p Timp1 Dus4l Ddx28
mmu-miR-615-5p Ddr1 Trp53bp1 Gm16897 mmu-miR-676-3p Trmt61a 9130024F11Rik mmu-miR-193a-3p Aqp1 Spry3 Dusp4 Rps29 Bcar1 mmu-miR-181c-5p Col5a1 Kcnk10 Mir1247 Klk9 mmu-miR-328-5p Mir124-2hg Ptrh1 Ppm1d mmu-miR-3108-5p Atf1 Pan2
A330093E20Rik mmu-miR-1186b Mir195b Cab39 LOC640611 Taf4 Mir6395 Anapc5 mmu-miR-344e-5p Prkar2a Nras Ap2b1 Osbpl10 mmu-miR-212-5p Faf1 Ift27 Kcnf1 mmu-miR-485-5p Anxa3 F3 mmu-miR-669a-5p Ppp2ca Elf5 Abcf3 Rnf34
mmu-miR-684 Il11 mmu-miR-6540-5p Myod1 Vapa Tent5a Lrrn4cl Zfp184 Mmp1a mmu-miR-6540-3p Rab27b mmu-miR-29b-3p Camkv Nptx2 mmu-miR-30d-3p Atf4 mmu-miR-471-5p Tex14 Mmp3 Hoxd10 Csf1 mmu-miR-872-3p Rbbp7 Mxd1 Pawr
mmu-miR-676-5p mmu-miR-344h-5p mmu-miR-466b-5p mmu-miR-449b Prdx6 P2ry6 mmu-miR-203-5p Gigyf2 Hook2 mmu-miR-6418-5p Retreg1 Npas4 Gfi1 Unk Ppp1r13l Kras Ptprs mmu-miR-3076-3p Ino80 BC028528 mmu-miR-3102-5p.2-5p Plec Hcfc1 Anxa10 Ovol1
mmu-miR-181c-3p Rdh1 Abhd16a Mapk14 Rb1cc1 Nos2 Zbtb11 Rab37 Csf2 Cpeb4 Ankrd13c Zfp771 mmu-miR-3097-5p mmu-miR-466m-3p Creb1 Gpr108 Abhd4 Tubb6 Elf4 Iba57 Hs3st3b1 Stbd1 mmu-miR-208a-3p Plau Mir6415
Acadvl Prdx5 Atcay St13 Rfx1 Pou4f3 Garin5a A330023F24Rik Taf15 Mir669g Phlda2 mmu-miR-466c-5p mmu-miR-212-3p Il1b Tmem198 Rock2 Vegfd A230070E04Rik Smarca5 Coq10b Fam50a Vgll3 Tuba4a Mapk8 Kif5a
Sh3rf2 Synpo Sgip1 Stau2 Ccl5 Mmp1b Pals1 mmu-miR-3096a-5p mmu-miR-680 Mrpl4 1700003M07Rik Aanat Ppp1r12c mmu-miR-30a-5p Mtch2 Dmrta2 Necab3 Patj Ndrg4 Smarcd1 Eef2 Ucn2 D930028M14Rik Heph Tsc22d2
Cops5 Mir5108 Mir29b-2 Exd1 Pusl1 mmu-miR-3102-5p 4930568G15Rik mmu-miR-154-5p S1pr2 Eif4e Rab25 Il4 Acd Ripk4 Cdk4 mmu-miR-153-3p mmu-miR-3083-5p Tgfbr2 Pick1 Mt3 H2-DMa Pdgfrb Slc38a2 Morrbid Adra1a
Taf10 Skor2 Rundc3a Or52b2 Afg3l1 Il5 Hfe Lcorl Tfpi2 Rabgap1l Ch25h Nfatc1 Rela Ubc Mir688 Arid1b Or1q1 Ccnd1 Zc3h10 Gata3un Grin2d Apoc3 Gtpbp10 Sertad2 Ptgs2
Dnaja2 Ucp2 En1 Egr2 Clcf1 Mir22hg Procr Fam180a mmu-miR-330-5p Il2 mmu-miR-29c-3p Irgq Il5ra Gdnf Usp35 Plekhh3 Tmem200a Syngr1 Ank3 Ptprr mmu-miR-3076-5p Garin2 6430548M08Rik Creb5 Ninj2
mmu-miR-9-3p Coq8b mmu-miR-153-5p Shisal1 Gtf2f1 Smarca2 Krt8 Zdhhc9 mmu-miR-134-5p Peg3 Prss54 Fgl2 Fam131c mmu-miR-3109-3p Bag1 Klf4 Nacc2 mmu-miR-216a-3p mmu-miR-449c-5p Nup98 Gm15328 Bmpr1b Crkl BC048644 Eif3j2
Sart3 Klk1b4 Odz3 mmu-miR-466e-5p Polr2h Cltb Tlr4 mmu-miR-196a-1-3p Egr1 mmu-miR-30b-3p Star Btg2 mmu-miR-3083-3p 1700066B17Rik Grhl3 Lrrc8a Hspa5 Slc26a1 Rdh7 Pcsk6 Katnip Braf mmu-miR-208b-5p Slitrk2 Rtn4rl2
Kcnk9 mmu-miR-683 Mir697 Vgf Slc7a3 Cyb5d2 Adap1 A130010J15Rik Psd3 Barx2 Mir669j Nisch Hic2 Skida1 Sirt1 Dnajb5 mmu-miR-3108-3p Mir29c Itch mmu-miR-10b-5p Bag3 Syngr3 Mir6357 Dnajc27 Vegfa
Mapk6 Nlk Nf1 Rap2a Mgat4c Nr0b1 Stat5b mmu-miR-3095-3p Mir694 Rarg Esr2 4933417D19Rik Brd8 Fli1 C730036E19Rik Gm14137 Mapk11 Shisa5 Hpcal4 Gad1 Mmp7 Cd209b Mir3470b Rdh16 2200002D01Rik
Cmas Asah2 mmu-miR-326-5p Hmgn1 Trim65 Pgf Ubxn4 Trpc1 Ly6g6f Prcd mmu-miR-328-3p Tprg1 mmu-miR-326-3p Emilin1 Blmh mmu-miR-1964-5p Gnas Vegfc Zhx2 Mmp13 Sftpc Zcwpw1 mmu-miR-467a-5p mmu-miR-132-3p Zgrf1
Cldn7 Hpdl Sit1 Daam2 Kcne4 Spp1 Foxo6 mmu-miR-181d-5p Mir125b-2 mmu-miR-6418-3p Sbk3 1700126H18Rik Kif17 Tnfrsf11b C2cd2 Bcl3 Zbtb32 Mir6240 Trpv3 Acbd4 Tbcc Stat3 Akt1 Sox9 Hoxb9
Prh1 Pde4dip Mir132 mmu-miR-344-5p D030047H15Rik Mir453 Lekr1 Wnt10a mmu-miR-149-3p Brca1 Grpr Gata4 Hoxc4 Polr1h Ifnb1 Ttc22 Cluh Trim66 Ahcyl2 Chsy1 Crisp1 Hspb6 Mmp2 Selenoo Fbxl7
Bricd5 Tmie Gpbp1 BC005537 Jun Lmbrd1 Mideas Tubb3 Ltf Mir686 Ctnna1 Bcl2l11 Onecut3 Ccdc70 Mir208b mmu-miR-466c-3p Sugt1 Scrt1 Krt12 Mir6353 Gnat2 Slc9a5 Lhx6 Stoml2 Kif18a
mmu-miR-1247-5p Mdc1 mmu-miR-466e-3p Zbtb37 Tnfrsf8 Mapk3 Mapk9 mmu-miR-1199-5p Nuak1 Ifi205 mmu-miR-196a-2-3p Lrrc49 Zfp593 mmu-miR-883b-3p Cerk Pcdh17 Sfrp4 Mycbp2 Zfp532 Gm13032 Mir690 Slc35e4 Kdm3a Apol7d Tll1
Slc25a12 Gm20172 Tmem39a Mir9-3 mmu-miR-3096a-3p A530013C23Rik mmu-miR-802-5p mmu-miR-10a-5p mmu-miR-206-3p Map4k5 Deaf1 Tbc1d17 Erbb3 mmu-miR-208a-5p Ltbp1 Rbm3os mmu-miR-873a-3p Shc3 Tmem131l Bdkrb1 Ldb3 Gba1 Dcaf11 Cyld Aup1
Mbnl1 Efr3a Mapk13 Myb Porcn Pde7a Cstf3 Cdk5 Mir30a Bicdl1 Oit3 mmu-miR-344e-3p Anks1 Aspscr1 Sez6l2 mmu-miR-148b-3p Vdr Cmss1 Elavl1 Arhgap30 mmu-miR-1929-3p BC031353 mmu-miR-449c-3p mmu-miR-883b-5p mmu-miR-1966-5p
mmu-miR-22-5p Ube2h mmu-miR-216a-5p Pnma3 Stx16 Ywhaz Pi4k2b Rap1b Tmtc4 Mir208a 4930581F22Rik Mir466q Tceal7 Rnf115 Prkar1b Prss33 Adgrf2 Hs3st2 Gata3 mmu-miR-30a-3p Met Nat2 Dyrk1a mmu-miR-1966-3p Epha2
Zfx Spi1 Ctnnb1 Spata7 Clca2 Bhlhe40 Ngf Tm9sf4 Cmtr1 Ppl Mir139 Hcst Soat2 Ldha Prdx3 Mapk12 Eps8l2 Sncb Atp10a Ikzf3 Prx Rpl13 Anapc15 mmu-miR-330-3p Klhl30
Hpca mmu-miR-3102-3p.2-3p Aptx Skil Krt72 mmu-miR-467e-3p Sema3a Traf2 Dand5 Cxcl16 Map3k14 Malt1 Sox6 S100a3 Sidt1 mmu-miR-466f-5p Cic Vasp Gstm1 5830416I19Rik Tcf25 Zfp207 Cemip 4933416M06Rik Cd2ap
Arnt mmu-miR-466b-3p Nap1l3 Mir5125 Ercc1 Plk2 Vps13d Celf6 Gpr68 Obscn mmu-miR-30b-5p Spred3 mmu-miR-592-3p Pinx1 Adra1b Plekhg4 Spsb2 Rccd1 Snrpg Atp6v0c-ps2 Ica1 Rilp Cd276 Fbrs Vegfb
Slc67a1 Usp6nl Nkx2-9 Churc1 Snapc5 mmu-miR-134-3p Relt Kctd8 Mlf1 Selenoh Mir1961 Tppp2 Tfcp2 Golph3 Ythdc2 mmu-miR-872-5p Cpeb1 Zcchc17 Yme1l1 Dock9 Il6 Mucl3 Mir6362 Tmem59l Pfdn4
Zdbf2 Gm15417 mmu-miR-140-5p Cdadc1 Crabp1 Ccl4 Slc20a1 Mir466k Sh3gl2 Mir1956 Pth1r Letm2 Mef2d Il9 Fbxo10 Tapbp mmu-miR-511-3p mmu-miR-1b-3p Pja1 Cxcl2 mmu-miR-1b-5p Gabarapl1 Sh3kbp1 Ppp2r2a Nrap
BC048403 Or5aq1 Atf3 4930509K18Rik Ccr10 Mir330 Card10 Nacad mmu-miR-139-3p Mir6409 Csdc2 Rhbdf1 Mir5131 Mir6355 Mapk10 Zfp574 Tlr2 Dusp3 Mafb Brd2 App Sall1 Zfp335 mmu-miR-382-3p Cxcl14
Gabarapl2 Esr1 Clasp2 Ncald Rab26 Gzmb Zswim7 Ccnd3 mmu-miR-5619-3p Ppara mmu-miR-208b-3p Cftr Ncan Dynlt4 Mir2136 Sirt7 Wsb1 Msx1 Rab3d Apbb2 4732471J01Rik St7 Lppos Maf Traf3
Mir711 mmu-miR-206-5p Zyx Trib1 Mapk1 D730001G18Rik Irf2bpl Dgkg Nfx1 Nts Rin1 Akt3 Rad23b Col7a1 Glod4 Zfp219 Tubb4b Cttnbp2nl Map3k1 Rtn4rl1 Pgs1 mmu-miR-218-5p Hdac3 Nek1 Septin4
Stx17 Hhex mmu-miR-471-3p Ing4 Stk40 Ints7 Mir21b Phactr3 mmu-miR-154-3p Mir1932 Cbarp Dvl2 Akt2 Lmna Il13 Nfe2l1 Nfkb1 mmu-miR-6416-5p Jund Frmd4a Ebf1 Abhd17b Btk mmu-miR-592-5p mmu-miR-5625-3p
Cep15 Mturn Olfm2 Cirbp Ca15 mmu-miR-1947-3p Zfp703 Sprr1a Ecm1 Emc8 Myo1e Ltbp2 Ywhag Trmt2a Cpa6 mmu-miR-675-5p mmu-miR-148b-5p 9530068E07Rik Or4c126 Babam2 Wdr36 Ppp1r15a S100a4 Sst Opa3
Lrrc74b Abca17 Gstp2 Mir5133 mmu-miR-344h-3p Sult4a1 Idi1 Kdm3b Nos1ap Ewsr1 Gria2 Rc3h1 Rassf1 Pgd Rara Zfand2b Me1 Praf2 Paqr3 Glis2 B3galt2 Isl2 Ldb1 Dlg3 Dhx36
Tesk1 St7l Cxcr5 Asb5 Scyl2 Slc38a6 Tnfrsf12a Tle2 Grip1os2 mmu-miR-669a-3p Cep57 Tead1 Slc24a2 Wnt11 St8sia6 Mir5114 Mir1907 Dock3 Klf1 Csrnp1 Mrrf Ccna2 Nup42 Rprd1a Baz2b
Six4 Nr3c1 Col1a1 Saxo5 mmu-miR-1964-3p Myl6 Arhgef10l mmu-miR-3097-3p Apc Nap1l2 Lpin3 Eef1a1 Ftl1 Slc4a4 Dbh mmu-miR-1957b mmu-miR-1947-5p Msi2 Nr2f1os Rexo2 mmu-miR-5615-5p Nudt1 Tmem151a Eps8l3 mmu-miR-6416-3p
Atp1b1 Rnf183 Qser1 Pogk Clic1 Bud31 Cmip AU040320 D930032P07Rik Krt4 Txnrd1 Tnf Sgsm2 Kat7 AI854517 mmu-miR-668-3p Etv2 Gnrhr Reep3 Slc6a4 Sec24c Dennd1b Kcnn3 Fads3 Npr2
Cdip1 Psmg3 Pla2g2e Klf9 Ptgs1 BC049762 mmu-miR-140-3p G3bp2 Foxc1 Slc38a1 mmu-miR-467e-5p Gstp1 Ndufa10 Sp1 Uts2 Ly9 Nherf2 5730405O15Rik Pold4 Pah A630095N17Rik mmu-miR-449a-5p Hras Snord14a Vat1
Zfp36 Sptbn4 mmu-miR-29c-5p Irx6 Tff3 Hoxc8 mmu-miR-125b-2-3p Tnni3 Scn1b Sv2b mmu-miR-511-5p mmu-miR-9-5p Vim Rom1 Vma22 Mir5099 Mon2 mmu-miR-675-3p Fosb Atp6v0c 5830428M24Rik Bach1 Hyal4 Mir212 H2-L
Sertad1 Tmprss13 Il12b Cdc14b Polr1has mmu-miR-150-3p Cacna1e mmu-miR-3094-5p Bend6 Purb Klhl21 Tex19.1 Crh mmu-miR-449a-3p Sash1 mmu-miR-10a-3p mmu-miR-125b-5p mmu-miR-693-5p Eif1ax Laptm5 Nol4l Neurod6 S100a2 Cd5 Zfp410
Smad3 Mapre2 Pcdh10 Sos2 E2f6 Sox8 Maoa Fasl mmu-miR-802-3p Taar4 Tpd52l2 Mir6375 Pcdhga4 Prps1 Mir1945 mmu-miR-468-5p Clu Slc3a2 mmu-miR-149-5p Numb Itga7 Jrk Cycs Atosb Nrf1
Rbpjl Kcnh3 Pcdhgb1 Eftud2 mmu-miR-30d-5p Pdia3 Ky Kmt2b Slamf9 mmu-miR-485-3p Sftpb Map1lc3a Gdpd3 mmu-miR-3102-3p Cldn15 AI593442 Id1 Hsp90ab1 mmu-miR-29a-5p Tbx20 Fos Notch1 mmu-miR-486-5p mmu-miR-468-3p Homer1
Rpl36a Tcf12 mmu-miR-1247-3p mmu-miR-344-3p Ctsl Adk Map2k3os Sack1h Pianp Hbegf Dio3os mmu-miR-193a-5p mmu-miR-467b-5p Camk2d Sidt2 Ubald1 Snx16 mmu-miR-181d-3p Gata2 mmu-miR-29b-2-5p Cpne8 Ywhah Prr3 Sdc4 Nedd1
mmu-miR-382-5p Lrrtm2 Or1x2
